limb bud formation
Homo sapiens, Gene Ontology annotations

The process pertaining to the initial formation of a limb bud from unspecified parts. This process begins with the formation of a local condensation of mesenchyme cells within the prospective limb field, and ends when a limb bud is recognizable.

Identifier: GO:0060174
Synonyms: limb formation; limbbud formation
Parent terms: is a anatomical structure formation involved in morphogenesis; part of limb morphogenesis
Aspect: biological process
Evidence codes: IEA electronic annotation; IMP mutant phenotype; ISS sequence or structural similarity

Genes annotated directly (2):
- WNT3 (Wnt family member 3): involved in, IMP PMID:14872406
- FGFR2 (fibroblast growth factor receptor 2): involved in, ISS

Genes annotated directly: involved in, IEA (5):
- ZNF219 (zinc finger protein 219)
- COL2A1 (collagen type II alpha 1 chain)
- SOX9 (SRY-box transcription factor 9)
- PLXNA2 (plexin A2)
- SEMA3C (semaphorin 3C)
